# Right_Atrium

Organism: Homo sapiens
Source: Harmonizome dataset Roadmap Epigenomics Cell and Tissue Gene Expression Profiles
Set type: cell type or tissue
Association: gene-cell type or tissue associations by differential expression of gene across cell types and tissues
Measurement: gene expression by RNA-seq

The right atrium receives deoxygenated blood from the body through the vena cava and pumps it into the right ventricle which then sends it to the lungs. (BRENDA Tissue and Enzyme Source Ontology, BTO_0001703)

High expression (1011):
PEX26, DESI1, TMEM182, CHRNE, ATP5PF, PAM, SPATA24, RDH14, NDUFAB1, COXFA4, PTGR2, ATPAF1, NDUFC1, PXDNL, NDUFB6, B3GLCT, ULK4, GATB, RABGAP1L, GCOM1, MDH1, TRAK1, PRKAG2, TUBA8, UQCRB,
HADHB, MICOS10, ISOC1, KRABD3, NDUFB3, KCNIP2, ITGB1BP2, COX4I1, SLC25A11, NDUFB8, SDHA, ATP5MG, EXOSC7, NDUFV3, CORIN, NDUFA5, MYOM2, ATP5PD, FITM1, FPGT-TNNI3K, SLC25A4, APOO, CS, ATP5MJ, RILPL1,
ADPRHL1, TCAP, MTIF3, ATP5MC1, NDUFB5, ATP5PO, INPP5A, NDUFA8, TMEM143, MLF1, NUDT8, FITM2, SLC41A1, PKIG, DEXI, NTPCR, ATP5F1A, BOLA3, GRIN2C, PPP1R12B, ATP2A2, CYCS, PPP1R42, SYNPO2L, SLC25A12,
KCNJ5, SPAG7, CMC4, AAMDC, ECH1, COPS5, MEF2A, GOT1, KLHL31, PANK4, DCUN1D2, LDB3, TMX4, OXCT2, NDUFS8, KRABD2, AIFM1, MLYCD, COX8A, NDUFS1, TMEM129, ISCA2, MTCP1, NIPSNAP2, SUCLG1,
SLC8A1, MPC1, MED9, COX7C, NDUFB10, LRRC39, F8, DNAJA2, ETFDH, MPZ, FYCO1, MTFR1L, COQ7, DUSP19, ATP5IF1, SNTA1, DGLUCY, GPD1L, SPHAR, ATP5MK, KCNE1, IFTAP, NIPSNAP3B, DKK3, CHADL,
PPP1R3G, PTCD1, NDUFA12, TOM1L2, NTN1, CPT1B, COQ10A, MICU2, PFN4, TOMM40L, MIPEP, MTRES1, NDUFB11, PDZD2, FABP3, TRIM69, C3orf18, PTP4A3, DNAJC30, UQCR11, LYPLAL1, NDUFA6, LMAN1L, ADAM11, NNT,
TSPAN9, NDUFA13, MGST3, NDUFV2, TACC2, COQ3, ADSS1, MYLK3, NDUFAF1, CRIP2, SGSM1, DAPK2, IDH3A, DECR1, CCDC13, NR4A3, PRKN, CAND2, PRKACA, PDHB, YJEFN3, COX18, CRYBG3, EIF1B, ACO2,
CKMT2, NUDT16L1, PCOLCE2, ATPAF2, UQCR10, HADHA, AKAP3, CDK18, UQCRQ, ADAMTS4, RAB21, PDHA1, RAB9B, MFN2, PPP2R3A, HSF1, COX6B1, GOT2, ME2, GSN, TMEM67, DHODH, NFE2L1, NDUFS7, OPA3,
FH, NUDT7, COX5A, MYOZ1, CFAP58, ARMH3, VDAC3, TMEM126A, AQP7, COX17, S100A1, RPP14, ATP5PB, RAB12, AARSD1, LYNX1, MARCHF2, TIMM21, ETFRF1, PPP2R3B, SIRT5, PFKM, NDUFV1, FBXL22, SLC2A4,
SCN5A, NEBL, DNAJC28, NDUFAF4, NDUFS6, SLC4A3, PLIN1, NDUFS2, NDUFAF5, ATP5MF-PTCD1, FUT5, DNAJC19, COX6C, ACYP2, MYOM1, KREMEN1, UQCC2, PPP1R13B, TIMMDC1, COX5B, PROB1, PNMT, BCO2, COX7A2, SRRM3,
ATP5F1C, ATP5MF, CLEC3B, NDUFB9, PDK2, UROS, ANK1, RBM20, ATP5F1E, TRAPPC12, SMIM8, AK1, NDUFA1, ARL6IP5, AUH, SPMIP6, PRADC1, PTGDS, ZNF784, FMC1, MYH7B, EEF2K, DNASE1L1, PPP1R3F, PEBP4,
B3GALNT1, CRYM, NDUFB4, ADCY5, RILP, IER5, TTC1, PHKG1, MSRB2, SNRNP25, KLHL7, TATDN3, TRPC1, LRRFIP2, INPP5J, ABCA9, ACOT2, ACOT13, ATP6V1D, CRELD1, ZNF780B, KIAA1614, NDUFAF3, CISD1, DIRAS1,
ZNF438, CD36, COX14, STBD1, NDUFA11, CLGN, RRAD, UBE2B, ZCWPW2, PNPLA4, TMOD1, SELENOW, MTX2, LSM10, NDUFA10, SCN1B, AS3MT, GLRX5, FAM162A, POPDC2, KLHDC3, FAM47E, CCDC9B, MTUS2, CSDC2,
PYGM, FUNDC1, TMEM185A, CORO6, SPTB, C6orf89, MXRA7, GTF3C6, FAM229B, NDUFA9, ILRUN, ASTN2, UBE2D4, SEC31B, PDE4DIP, GFOD1, MYO18B, ANKRD23, NRTN, TMEM38B, NHLRC2, SIRT4, MBLAC1, MMACHC, NDUFS5,
LSM1, NR4A1, USP2, FNDC5, NDUFB1, PHYH, DMD, RNF115, CBY1, HDAC11, UQCRFS1, MOCS2, PGAP4, MPP3, MORN2, RNF207, ISCU, PLGRKT, TNNC1, CEP63, XTBD1, CEP83, NEXN, HSDL2, CAMK2B,
CMYA5, PLIN4, CRYAB, SYNPO, ISCA1, COX7B, ACOT1, SNAP47, CIPC, LTC4S, COQ9, TNXB, PRUNE1, HACD1, UBXN2A, PDLIM5, NMNAT1, MDH2, UQCRC1, FEM1A, SUCLA2, ACTN2, KIAA0232, CFD, VDAC1,
SNAPIN, BSG, TMEM242, SPEG, MRAS, DMPK, STAG3L4, MTERF2, EXOG, SLC25A3, NPTN, TRIM54, LIN7B, ALKBH5, MTHFR, ANKRD39, DEMA1, OBSCN, ZBTB47, NIBAN1, IGSF9B, ENDOG, ATAD1, EPS15L1, HTRA3,
ATP5MC3, ASAH1, EMC2, DNAJC15, NEB, BAG1, HIGD2A, RMDN1, ABCA10, MYO18A, UFSP2, URB1-DT, KIF1C, ALDOC, NOL3, FXR2, ZNF106, SIRT3, PRX, RTN4IP1, C1QTNF1, FBXW4, DPY19L2, PIP4P2, VDAC2,
NDUFB7, NUBP1, FRMD3, SETD3, LOH12CR2, PACSIN3, AGL, C15orf61, GALNT16, ACSF2, DMTN, FUNDC2, HAGH, STIMATE-MUSTN1, RETREG1, PTGES2, BBS5, ACOX3, PPFIA4, PDHX, SPACA9, ZNF768, VTI1B, DCAF6, MIEN1,
WDTC1, SCOC, OGDH, SDHAF4, SDHB, CIMAP3, EFCAB7, CRLS1, IMMT, TPM1, CHCHD10, USF2, UQCRH, ATF3, RAB4A, PCCA, BZW2, DLAT, C19orf47, LRPAP1, TOGARAM2, CAMTA1, C6orf136, SLMAP, CYP2J2,
CHPT1, C2orf76, EIF3K, BAD, MICOS13, TACO1, DYNC2I1, LIPE, HCCS, KLHL41, HACL2, LYRM7, KLHL27, UBE2F, CALCOCO2, PLEKHA3, MTMR14, AKAP1, DUSP22, MAPDA, WDR31, ACTR10, PLPP1, NTNG2, RGS3,
MINDY1, ACACB, PGM5, TLE5, ACAT1, FHOD3, PFDN1, NFYC, OGFOD3, MYL12A, ENO3, SDHD, SMIM11, FGF11, ACTA1, MOCS1, TMEM70, NDUFB2, MAP7D1, LAMB2, MKKS, SH3RF2, CRADD, HK1, GATD3,
CCDC127, ACADVL, C17orf107, POLR2J, FAM78A, RBPMS2, SH3BGR, CMC1, CPEB3, GEM, YAF2, ENTPD6, HSFX2, GIN1, ALAS1, DMAC2L, MTERF3, INCA1, ECSIT, ECI1, ACADSB, EGLN1, SPAG8, RGS9BP, UBR3,
PINK1, USP13, NPTXR, ALPK2, SERTAD3, NDUFA3, DPF3, PPP1R12C, CFAP45, FAM131A, COQ8A, RNF10, SCMH1, SLC25A30, FLACC1, TEF, BCAP29, ECHDC3, POLR3GL, ALDH1A2, ZNF415, QTMAN, SUOX, EXOC3-AS1, DBNDD2,
CDS2, AK3, KCNJ11, CIMIP2B, CLTCL1, SLC33A2, MYL9, DYNLL2, ZNF404, LIAS, SAMD4A, TRAPPC2B, HCN2, ZC2HC1C, COL28A1, MIR29B2CHG, EGLN3, TLCD4, GSTM3, EMC3, SUSD4, CYP26B1, SVIL, RNASEH2C, COMMD3,
NOAZFP, IVD, CAPS2, ESRRA, ADAMTS15, BABAM2, PMVK, PACSIN1, OSBPL1A, EEF1A2, C22orf46P, PRKG1, GTF3A, IGSF10, NXPE3, LRRC49, CRIPT, SNAPC5, TRMT61B, PDCL3, MIGA2, EID1, SRF, CMC2, ZYG11B,
ARV1, GABARAPL1, CYC1, SMAD6, DYNC1LI1, ETFB, HINT2, PCBD1, ADI1, CASKIN2, ENG, MAGIX, TANGO2, IFT43, HSFX1, CASKIN1, SYNM, MATN2, GXYLT2, ATP1A3, FXYD1, MAPKAPK3, CHCHD4, SCRN3, AKAP6,
VEGFB, SEMA6C, ZNF563, COX10, ALPK3, INKA2, CFL2, SIAE, NUDT6, PRDX6, COPS9, ACADM, LGI4, CCDC69, ADM, TXNDC15, GYG1, MPC2, DNAJC21, KLHL3, CPNE5, TRPT1, EPN2, HADH, SLC2A12,
CCDC163, ECHS1, OXCT1, KLHL21, LDHD, ANAPC16, ADAMTSL3, HIBADH, UQCC1, SEPTIN5, LRRC2, FBLN2, AFAP1L1, AURKAIP1, VPS45, FZD1, THAP4, VLDLR, EMC4, EDA, UBE2D1, SHLD1, C1orf53, ROGDI, CHURC1-FNTB,
SMIM19, SPRYD7, FAM241A, TSFM, SHROOM4, COA8, NCKIPSD, RASL10B, SRPK3, LAMTOR5, LYSMD4, ATP5F1D, BOLA1, FILIP1, DSTN, OBSL1, CAVIN4, ME1, PPP1R7, NT5C1B-RDH14, MCEE, DTNA, RRAGD, ECM2, SCHIP1,
WNK2, ZNF32, UBAC1, ANKRD9, PIP5K1B, HAX1, CD99L2, PTDSS1, ALDOA, DUSP3, UQCRC2, FRY, EPM2A, OCIAD1, PRCD, SLCO3A1, SMARCD3, ZNF252P, ATRAID, TPPP, PGM1, RNLS, PPM1K, ST8SIA5, ITGA7,
DMAC1, GRAMD4, FAHD1, ATE1, NDUFA7, ZFP3, SPX, TIMP3, PPP1R3B, CLCN4, ZNF880, SORBS1, TRIM45, IQCJ-SCHIP1, SURF1, IBA57, BIVM, MINDY2, PATJ, ZNF747, TAX1BP1, NGRN, OTUD7B, ECI2, HEYL,
LTBP4, LYSMD1, ADHFE1, DTWD2, USP28, GHITM, ALDH2, GP1BB, TF, FAM3A, ZNF629, CTF1, WBP4, NTMT1, MCRIP2, SYPL2, FAM234A, CAMK2D, CPAMD8, ARHGAP35, LIMS2, EGR2, MIEF2, TMEM9B, RCC1L,
MLX, TMEM203, CCDC142, HSF2, TP53INP2, CCDC102A, HDDC2, FAM228A, NFASC, CACNA2D2, GNAO1, CETN3, PLEKHF1, MAF1, LAMA2, MAPRE3, KLHL24, ACAA2, CRY2, IAH1, LDAF1, CIART, PLCL1, C19orf18, ANXA11,
CCDC107, FOXO4, NDUFA2, RAB6B, FLOT1, SAMM50, NAXE, IGIP, C19orf12, CAP2, ASB16, PRDX2, CBR4, RNF208, NUTM2D, FRMD5, SLC25A33, PDCD5, C7orf25, MISO1, PIGP, AHSA1, SYNE1, TNS1, NMNAT3,
PBX3, LGI3, CCDC32, BTNL9, DNAJB5, IDH2, ZNF189, MAPKAPK2, HIPK2, ZER1, C18orf32, HMGN2P42, CAB39L, ABLIM1, RASD1, G0S2, AOPEP, INPP1, TPM2, REEP5, TUSC1, MECR, DNAJB6, ADCY6, OTUD1,
NUDT4, VEGFA, SLC25A20, VCF2, RSRC1, APOLD1, RWDD1, ARL5A, PLEKHA5, ARHGEF9, PDGFB, MAP3K10, SPTBN4, SLC25A34, FAM174A, CCNQ, LMO7, DGAT2, TSPAN31, PGBD5, RXRA, NEIL2, SYT7, FRA10AC1, NDRG4,
ZNF547, MGARP, CYGB, SPOCK1, SEPTIN4, TRAK2, SLC2A11, CYP46A1, PLA2G4C, DACT3, FAABTP, AKTIP, KCND3, MED11, CSGALNACT1, B3GNT1, NDUFS3, BCL7B, HEBP2, DNAJA4, RAB3A, AKAP19, RPP25L, RASGRP3, COXFA4L2,
ETFBKMT, HEG1, COL5A3, FKBP3, COMMD10, CUX1, SNX21, SMAD7, PHPT1, ABCC9, PHYHD1, DLD, CFAP68, DDT, SEM1, SCRN2, CACNA1G, CDC37L1, HSPA1A, NUTM2A, GMPR, PTPRB, CD81, TLE2, TMEM38A,
SYNE2, GABARAPL2, GUCD1, TSPAN7, AP3S2, EFHC2, CIB2, PAM16, TGM2, RBM38, PKP2, TMBIM4, LRSAM1, PPARA, PAIP2B, GPX3, RDH5, PTPA, CASZ1, TOB2, BTBD9, NECAB3, URGCP, ARPIN-AP3S2, IFI27L1,
FAM222A, VWF, ACOT11, H6PD, ZNF680, GAS7, PARM1, MEGF8, ACHE, CTIF, YIPF4

Low expression (986):
ANKRD28, SRD5A1, SEC23B, RAP1GDS1, AHCYL2, NEK2, SLC25A17, EIF4A1, PRKAB1, VPS33B, THOC3, FBL, LIG1, CFAP119, DOP1B, PPIA, NVL, IMPDH2, TRIM27, PDE6G, NLE1, SAPCD1, INTS4, PWP1, SPC25,
UTP18, CSKMT, AMPD2, MTFR2, GNAI3, SGPL1, ZPR1, GMCL1, RCE1, KIAA0319, TDP1, CNOT10, DIAPH1, PTPMT1, TGM1, SCN11A, SIPA1L1, OTUD5, TMEM183A, SGO1, DDX55, LMNB1, PAFAH1B3, HIRA, NFRKB,
RAB27B, NRAS, ADSS2, XKRX, STK36, FLVCR1, PFKFB4, ASPHD2, DDX41, RANBP1, AVL9, SLC3A2, XPO6, TOP1MT, FBXW9, SMARCC1, SFXN2, ATP2A1, AGPAT5, RACK1, CCNB2, COX6B2, CENPM, ORC1, SRP72,
RCC1, EIF3D, EDC3, AMMECR1, RRP1B, UMPS, PWWP2A, BRIP1, GSTO2, DUSP12, CAD, CTNNB1, SAMD15, CMTM1, BAZ1A, EEF1G, NOP56, C19orf48P, PFN1, NUP50, DDX23, DCAF4, SLBP, GDI2, NHERF1,
BORA, CCDC15, NUDT5, ZWILCH, PLPP5, EML4, HPS4, ZNF581, DAGLB, UBE2C, ZNF202, PES1, CFAP97, CDC25C, PRR7, LRRC37B, PLK4, PTPN9, NKAPD1, SSRP1, CNOT9, TEX9, CD79A, DDX31, EAF1,
DEPDC1B, CNBD2, PABPC1, PMAIP1, OVOL2, IPMK, PKNOX1, NOB1, C9orf163, TBL2, INAVA, CARS1, IGF2BP3, ABI1, ERCC6L, CAP1, MSTO1, PCLAF, RAD9A, USP43, MND1, CXorf38, DBF4, RAB8A, CALML4,
NONO, DHX33, CELF5, SNX30, TAF1B, MYO19, UHRF1, CHEK1, CDC7, SUPT3H, MAN2A1, AP1G1, FANCG, ACBD7, SLC38A9, DONSON, GINS2, SEH1L, GID8, NELFCD, ENO1, POLE3, HCN3, R3HCC1L, TKT,
WDR11, BIRC5, CNOT1, ZNF789, CKAP2L, CORO2A, TRAF4, TTK, TMEM216, STX5, SSR2, ANKDD1B, SYMPK, EZH2, HNRNPF, DPP3, HDAC3, POLD3, TRIM59, RCC2, EIF3L, KIF2A, PAFAH2, SPAG5, RABL2B,
ASPHD1, PABPC3, DCDC2, HSDL2-AS1, LCORL, PRKCQ, ANKRD13C, DCP1B, DHX8, TP53, COTL1, PRPF4, NXT2, NPW, PPAT, CHD1L, GNAQ, HELLS, INTS15, IPO4, DDX56, DDX19B, EEF1A1, STMN1, CASK,
FAM167A, SNHG32, MELK, STK32B, ZGLP1, NFXL1, MON1B, SLC36A1, C12orf75, RMI2, ASF1B, DCAF17, TMSB4XP4, MKI67, DKC1, PASK, PAQR7, ESPL1, ACAP2, POLR2G, DHRS13, CAMK2G, SEC24A, MSH5-SAPCD1, RAD18,
PLK1, PAX8, SPIDR, ASPM, SEL1L3, TOR2A, RASA2, DCLRE1B, PLCXD1, TBC1D3P2, CPNE1, RSPH1, EBPL, WDR46, ALYREF, DNAJC9, MYBL2, XYLB, PABPC1L, ZFP69B, CCNF, SPRING1, RBM22, SPAST, SLC35H1,
WDR43, LEF1, TRIM36, UBA6, NUSAP1, KIF18A, AKR7A3, KIF23, BUD13, ERI1, CENPK, EIF2AK1, CENPW, MREG, MCM7, SLC4A8, SENP1, ZNF318, MYEOV, EME1, FAM32A, KIFC1, RFWD3, WDR54, MASTL,
KCNJ14, EXOSC10, ANKS6, RCL1, STK4, BRCA2, CCDC157, XRN2, RFX7, AGBL5, TFAP4, NIBAN3, RSPRY1, FANCC, SDC1, CLN6, MAP4K5, HSD17B7, PLCXD2, POLR3C, GNB1, DALRD3, TOP6BL, AGAP7P, SESN2,
PALB2, ZKSCAN4, STX1A, CDK8, NDC1, CSNK1G1, DDB2, EIF3B, PRKX, POC5, PRSS27, HMGB3, CLDN4, ARFIP2, IQGAP3, EEF1B2, EEF1AKMT3, YWHAB, MSH5, RHOV, SPATS2, SKA3, NPC1, PTTG1, YTHDF1,
TMED8, SRSF9, CHML, PDCD11, C2orf42, HPS3, CLCN5, PRR3, SLC39A9, NRBP1, REM2, IL4I1, XPO5, AGFG1, LRRC8D, PRSS12, RNF19B, FKBP11, TMX1, NPM3, CEP41, KIF14, ERGIC3, RRM2, CENPF,
SLC5A6, TIMELESS, IQCC, CENPU, SLC25A5, TM7SF3, ZBTB35, DDX21, SMG9, C17orf100, ADAT1, TRIP13, PTP4A1, NLRP2, TMBIM6, ILF2, MTMR4, PRDM4, KDM2B, HMGCR, BAX, TOP3A, E2F1, FOXM1, PARPBP,
FANCB, EIF6, ACTG1, NCAPH, RAD51D, CEP78, NEK8, MGAT5B, PPM1G, CAPZA1, HINFP, HJURP, SP1, DOLPP1, ZNF45, KIAA0753, CDCA8, POLE2, TAF1A, ANKFY1, ATP2B1, QPCTL, TTLL4, FOXP3, IFT52,
NT5DC3, NSD3, RFC5, TGFBRAP1, GTF3C2, CTRL, ADAR, SLC30A7, TRIM33, GPR19, AXDND1, AP1S3, TTC39C, UTP25, KDM6A, PIGL, XPOT, SRPK1, TMEM39B, APAF1, NIPA1, TMSB10, FUT8, TOPBP1, PSMC3IP,
CCDC34, ESCO2, FAM111B, TYW5, PALS2, QTRT2, INPP5F, BAIAP2L2, TNKS2, MEN1, TRIB3, EDARADD, RACGAP1, STIL, RHOA, FBXO5, RNF169, MTHFD1L, MED14, ZWINT, CHM, BEND3, ZNF410, DLGAP5, LIN54,
TROAP, IKBKE, CDCA7, ZBTB14, CEP55, ZNF430, ZNF398, SAPCD2, ARPC2, USP3, NAT10, ARHGAP11A, PDP2, TPTE, ZSCAN29, TYMSOS, AKAP5, RFPL3S, DIP2B, ZDHHC20, ZSWIM6, CKLF, ACAT2, WRAP53, RNF24,
MCM3AP, PNP, CTCF, PRDM10, SMN1, SMURF1, YRDC, PLEKHB2, PTPRA, E2F2, PRR5L, PHLPP1, ITGB3BP, SNRNP200, CYP27B1, CORT, ZSCAN32, MIS18BP1, CDT1, RCOR1, ZNF714, LPAR2, TCF3, PISD, CERS5,
ZBTB33, USP42, PPP4C, CAND1, NFKBIE, LASP1, KNTC1, OSBPL8, SLC25A6, DDX39A, PRPS2, TYMS, SLC25A13, NUF2, MCMBP, TK1, ENTR1, FSD1, ATAT1, TAF2, CCNE2, ERLIN1, WDR76, XKR9, PTBP1,
MTMR12, FAM86B2, MCM10, EXO1, SLC20A1, SHMT2, ALDH18A1, TOP2A, ZNF317, HUS1B, GSTZ1, SF3A3, ZNF474, TRIM14, NDC80, SLC39A11, FBXL13, WWC1, ADAT2, MC1R, SLC23A3, ZBED4, PDIK1L, SERP1, SERINC5,
OIP5, ADM2, KIF3B, SLC71A1, DTL, CDK6, TGIF1, WDR4, ISG20L2, ETV6, PLPP6, SCYL2, SPDL1, MCM9, DCLRE1C, FCHSD1, OXTR, CCDC6, ACTB, PGM3, KIF20B, CHAF1B, SNRPB, ZNF296, LRP8,
TCF12, GGACT, KNL1, CASP2, SUPT16H, TGFBR1, ORC5, MINAR1, ZNF124, ATP11C, NHEJ1, CDC45, SLC35D4, FARP2, GALNT10, WRN, DOK3, CDC6, NUP160, CDC42SE2, LATS1, FAM86B1, SLC25A22, PRPF38A, PI4K2B,
NXT1, KDM4A, NHLH1, DPM2, CCAR2, GRK6, DROSHA, OTUB2, MFSD2A, EIF2S3, SMN2, SPOCD1, DDX20, HSPA8, TRAPPC10, GCN1, TIGD2, USP37, HNRNPA1, TPX2, SLC37A3, CCNA2, RNF145, GMEB1, ZGRF1,
NOC3L, ENDOV, EXOC4, BUB1B, ZNF749, TRIM28, CIP2A, NCCRP1, GAD1, XRCC5, POLR3D, CNOT2, EML6, TCTN3, DHRS2, ENTPD7, BDNF, EIF3CL, TET3, NETO2, RBM12, REXO4, PHEX, ZNF185, BLOC1S3,
NUP205, API5, IQCB1, GTF3C4, CCDC120, STRIP1, SNRPA, ARG2, PRELID1, H2BC9, DISP3, PAN3, H3C13, MSL3, TAF1D, SEC61A1, TMEM260, TRA2B, DCK, MAP3K1, C5orf34, RAP2B, SLC13A5, CABYR, PSPN,
H2BC6, DDIAS, PUS7, NPTX1, TBC1D3C, KCNAB3, GPN1, ZCCHC7, RIC1, POLDIP3, MCM6, RAE1, FBXL6, POLR1B, NOTUM, NUP54, SPATA33, SNRPEP2, STARD3, EXOSC6, MAPKAPK5, SMURF2, CASC3, NIPA2, H3-3B,
GMNN, NIFK, FANCA, DHX40, LAMP3, ZNF837, NECAP2, SUSD3, BUB3, CNNM2, PDZD8, RAD54L, FANCI, THAP12, RELB, ARL6IP1, ZNF232, ZUP1, GPATCH1, KIAA1958, CYFIP1, DHX9, VOPP1, DIS3, NEMP1,
BRME1, CDC20, ACTR3B, TRAF7, ADPGK, LSM11, UBE2Z, TBC1D3, NOP2, AGMAT, RBBP8, EDEM1, TVP23C-CDRT4, CDCA5, UBASH3B, MCF2L2, KIF4A, RAD51AP1, IVNS1ABP, ARHGAP8, SMARCD1, WDFY1, PTBP3, CSNK1G3, ANKLE1,
TSPAN5, ECT2, KRTCAP3, SYNRG, TARBP2, MMS19, HSH2D, ODC1, HMGN1, KDM5B, SRSF12, EPB41L5, NUP188, TMCO6, CHEK2, XPNPEP1, LBR, WASH4P, PGD, ZNF597, CCDC138, SLC19A1, APEX1, PDCD2, PMS2,
AQR, FAF2, XPC, MSH6, SF3B2, SNRPA1, C1QTNF6, DCTD, DNA2, CDCA4, UBE2J1, HMGXB3, HASPIN, UHRF2, TRPC4AP, PKMYT1, SUV39H2, NFATC2IP, SUZ12, KXD1, PIGS, TMEM254, CPSF7, NCOR1, PADI2,
MEAK7, TTF2, DQX1, ORAI2, TRAIP, SPACDR, ZSCAN5C, DHRS1, ARMC9, CAMK4, PROSER3, ARHGAP11B, POLR1C, ACOT7, PRR5-ARHGAP8, CYRIB, LRGUK, DIAPH3, ZNF26, LRRC59, GDF15, PDS5A, NUP85, PHF8, TAC3,
ETNK1, PDF, TUBGCP3, ATP6V1G2-DDX39B, CDK2, NOLC1, ADNP2, ASB7, THG1L, AKAP8, RUMY3, KIF20A, CHTF8, PRR11, FAM91A1, CLEC18C, INTS14, FTSJ1, FIRRM, PLEKHA8, CFL1, TRAPPC4, TRIM46, ARHGAP19, GOLM1,
EFCAB10, MCM5, ALMS1, MED13, NEK4, DHDH, RP2, CLEC18B, SLC10A7, AEN, CDCP1, SLC1A4, RAD51, ZNF561, PUM3, BRAP, DUS2, KLHL5, ZNF598, C8orf33, LAS1L, STXBP2, SLC25A38, FANCE, SPECC1,
RBMXL1, SPIN4, QSER1, SETDB1, CBL, GTPBP2, BARD1, NPIPB7, PRPF40A, SRSF2, SHPK, MOSPD2, ABHD17B, CDC25B, GNB1L, PSEN1, WDFY2, TENT4A, CNOT6, L3MBTL3, PRKCA, SLC39A6, DNAJC3, EIF4B, CEP135,
C6orf52, ZBTB2, RUMY4, NRM, NCAPG, COMMD2, MYD88, MAZ, FAM107B, NICOL1, IDI1, HEATR1, PBX4, TRIM11, TAF5, N4BP2, WDR5, HYCC2, TCF20, ZBTB24, CSTF2, CCNB3, ZNF468, BRWD3, AANAT,
HLCS, ARL6IP6, CNDP2, IARS1, ADAM8, SYCE2, ATMIN, ZNF485, DOCK7, PBK, CPSF4, ETV4, ZNF20, TLCD3A, NAIP, TEX10, TOR3A, FNDC3A, AMMECR1L, CDCA3, EXO5, ANAPC1, RNPEP, ZNF384, ATXN7L1,
HNRNPM, GANAB, INTS7, PRRC1, PSMB2, POC1A, RTKN2, P3H1, FAAP24, TFR2, UNC119B
